Gene set: Baroreflex failure
Species: Homo sapiens
Database: Enrichr library Rare Diseases AutoRIF ARCHS4 Predictions
Set type: genes associated with a disease
Resource: https://amp.pharm.mssm.edu/geneshot/

Genes (200):
A1CF, A2M, AADAC, ABCB11, ABCB4, ABCC6, ABCG5, ABCG8, ACOT12, ACOX2, ACSM2B, ACSM5, ADH1A, ADH1B, ADH1C, ADH4, ADH6, AFM, AGT, AGXT, AGXT2, AHSG, AKR1C4, ALB, ALDH4A1,
AMBP, ANG, ANGPTL3, AOX1, APCS, APOA5, APOC1, APOC2, APOC3, APOC4-APOC2, APOF, APOH, ARG1, ASGR1, ASGR2, ATRN, BAAT, BHMT2, C1orf115, C1RL, C1S, C2, C2orf72, C3, C3P1,
C4A, C4B, C4BPA, C5, C6, C8A, C8B, C9, CCL15-CCL14, CERS2, CES1, CFB, CFH, CFHR1, CFHR2, CFHR3, CFHR4, CFHR5, CFI, CP, CPB2, CREB3L3, CYP27A1, CYP2C18, CYP2C8,
CYP2C9, CYP2D6, CYP2E1, CYP4A11, CYP4A22, CYP4F12, CYP4F2, CYP8B1, DPYS, ENTPD5, EPHX1, F11, F12, F13B, F2, F5, F7, F9, FGA, FGB, FGG, FGL1, FMO3, FMO5, FTCD,
G6PC1, GCKR, GJB1, GLUD1, GLYCTK, GPT, GYS2, H6PD, HAO1, HAO2, HGD, HGFAC, HNF4A, HNMT, HP, HPD, HPN, HPR, HPX, HRG, HSD17B6, HYAL1, IL13RA1, INHBC, ITIH1,
ITIH2, ITIH3, ITIH4, KHK, KNG1, MAOB, MAT1A, MBL2, MLXIPL, MST1, MST1P2, MTARC2, MTND4P20, NAT2, NR1H4, NR1I2, NUCB1, OAF, ORM1, ORM2, OTC, PAH, PC, PCK1, PCK2,
PLG, PLGLB2, PON1, POR, PROC, PRODH2, PROS1, RBP4, RGN, RP11-903H12.5, RP4-608O15.3, RP5-966M1.6, RRBP1, SAA4, SDS, SEC16B, SELENOP, SEMA4G, SERPINA1, SERPINA11, SERPINA3, SERPINA4, SERPINA5, SERPINA7, SERPINC1,
SERPIND1, SERPINF2, SERPING1, SLC22A1, SLC22A7, SLC25A47, SLC28A1, SLC2A2, SLC38A3, SLC39A14, SLCO1B1, TAT, TDO2, TF, TM4SF5, TMBIM1, TMEM176A, TMPRSS6, TMT1A, UGT1A4, UGT2B10, UGT2B4, UGT2B7, UROC1, VTN
